# SOCS3 and PTPN1 in Hypothalamic Neuron Insensitivity to Insulin and Leptin

Organism: Homo sapiens
Source: Enrichr library Elsevier Pathway Collection
Set type: genes taking part in a curated pathway
Resource: http://www.transgene.ru/disease-pathways/

Genes (17):
IKBKB, JAK2, PTPN1, STAT3, NPY, PIK3R1, IRS1, INS, SOCS3, AGRP, LEP, LEPR, RPS6KB1, INSR, IRS2, RETN, PDE3B
